polydipsia
Rattus norvegicus, Rat Genome Database, Mammalian Phenotype annotations

abnormally large intake of fluids by mouth, usually due to excessive thirst that is relatively prolonged

Identifier: MP:0001426
Synonyms: excessive drinking; increased drinking; polydypsia
Parent terms: is a increased fluid intake

Genes whose perturbation gives this phenotype (1):
- Ctns (cystinosin, lysosomal cystine transporter): PMID:35695380
